# X-linked epilepsy with variable learning disabilities and behavior disorders

Organism: Xenopus laevis
Source: Alliance of Genome Resources disease annotations
Evidence codes: IEA electronic annotation

An epilepsy characterized by epilepsy with variable learning disabilities and behavioral disorders in some patients that has material basis in heterozygous or hemizygous mutation in the SYN1 gene on chromosome Xp11.3-p11.2.

Associated genes (2):
- syn1.L (synapsin I L homeolog): implicated via orthology, IEA based on SYN1 (Hsa)
- syn1.S (synapsin I S homeolog): implicated via orthology, IEA based on SYN1 (Hsa)

Identifier: DOID:0112122
Synonyms: EPILX; EPILX1; X-linked bathing epilepsy; X-linked epilepsy 1 with variable learning disabilities and behavior disorders; X-linked epilepsy-learning disabilities-behavior disorders syndrome; X-linked epilepsy with reflex bathing seizures
Parent terms: is a Epilepsy, X-linked, with or without impaired intellectual development and dysmorphic features
